# protein localization to Golgi membrane

Organism: Danio rerio
Source: Gene Ontology annotations
Aspect: biological process
Evidence codes: IBA biological aspect of ancestor; IEA electronic annotation

A process in which a protein is transported to, or maintained in, a location within a Golgi membrane.

Genes annotated directly (2):
- arl5a (ARF like GTPase 5A): involved in, IBA; IEA
- rab41 (RAB41, member RAS oncogene family): involved in, IBA

Identifier: GO:1903292
Synonyms: protein localisation in Golgi membrane; protein localisation to Golgi membrane; protein localization in Golgi membrane
Parent terms: is a protein localization to Golgi apparatus; is a protein localization to membrane
